Galemys pyrenaicus: curated Gene Ontology annotations
Source: UniProt-GOA
Evidence codes: ISS sequence or structural similarity

NADH dehydrogenase (ubiquinone) activity (molecular function, GO:0008137)
- MT-ND4L (NADH-ubiquinone oxidoreductase chain 4L): enables, ISS

mitochondrial inner membrane (cellular component, GO:0005743)
- MT-ND4L: located in, ISS
- MT-CYB (Cytochrome b): located in, ISS

respiratory chain complex I (cellular component, GO:0045271)
- MT-ND4L: part of, ISS
